Organism: Homo sapiens
Source: SynGO

Annotated genes (1):
- RABGEF1 (RAB guanine nucleotide exchange factor 1): PMID 23430262 (cultneuron, confocal, ip, y2h, knockout, rnai, overexpression, antibody)

Synaptic term: dendritic transport
GO term: GO:0098935
